Organism: Homo sapiens
Source: Harmonizome dataset Reactome Pathways 2014
Set type: pathway

Genes (31):
AAAS, BANF1, HMGA1, KPNA1, NUP107, NUP133, NUP153, NUP155, NUP160, NUP188, NUP205, NUP210, NUP214, NUP35, NUP37, NUP42, NUP43, NUP50, NUP54, NUP58, NUP62, NUP85, NUP88, NUP93, NUP98,
POM121, PSIP1, RAE1, RANBP2, SEH1L, TPR

Gene list: Vpr-mediated nuclear import of PICs
Link: http://www.reactome.org/PathwayBrowser/#/R-HSA-180910
